tibial muscular dystrophy
Homo sapiens, GenCC gene-disease validity submissions

Identifier: MONDO:0010870

Genes (1):
- TTN (titin): moderate (autosomal dominant, Ambry Genetics); moderate (autosomal dominant, ClinGen) PMID:12145747 PMID:12891679; strong (autosomal dominant, Labcorp Genetics (formerly Invitae)) PMID:18948003 PMID:24395473; supportive (autosomal dominant, Orphanet) PMID:20301498
